# LEUTX (leucine twenty homeobox)

Organism: Homo sapiens
Source: ChEA3 tissue library, urinary
Content: genes co-expressed with the factor in samples of this tissue

Co-expressed genes (300):
MBD3L5, PRAMEF28P, MBD3L3, PRAMEF4, PRAMEF7, MBD3L2, PRAMEF12, PRAMEF11, PRAMEF34P, PRAMEF15, RP13-177J6.1, RP13-177J6.2, SSU72L5, PRAMEF6, CTB-25J19.1, RP11-554D14.4, PRAMEF13, PRAMEF20, TRIM49B, PRAMEF27, PRAMEF8, TRIM48, PRAMEF2, MBD3L4, TRIM51BP,
TRIM43B, TRIM53CP, UBTFL7, TRIM49D2, PRAMEF36P, RP11-107P7.1, PRAMEF9, TRIM49C, SSU72L6, SSU72P6, TRIM53AP, SSU72L4, TRIM49, PRAMEF5, PRAMEF10, TRIM51G, PRAMEF33, RP11-432M8.17, SSU72L1, TRIM64, RP11-432M8.11, RP11-432M8.12, RP11-321E2.13, TRIM43, KHDC1L,
RP11-432M8.9, PRAMEF25, SSU72L2, TRIM51CP, RP11-163O19.10, TRIM43CP, TRIM49D1, PRAMEF26, OTOP3, TRIM51FP, TRIM51, PRAMEF14, RP11-432M8.13, PRAMEF1, SNAI1P1, RP11-432M8.8, PRAMEF18, UBTFL1, HNRNPCL2, TRIM53BP, RP11-735A19.2, CARD18, RP11-143E21.1, DUX4L20, DUX4L22,
DUX4L23, DUX4L24, RP11-366M4.19, RP5-1033K19.2, RP11-63E5.1, MSGN1, DUX4L7, SLC25A5P4, CASP1P2, RP11-366M4.8, HTR3A, PITX1, CDY5P, CDY9P, LY6D, PRYP2, RP11-321E2.10, CTC-830E23.1, KRT84, RP11-56P9.11, DUX4L8, RP11-61D1.2, HR, SMCP, PRY,
HES2, SPRR2C, KRT5, AC010677.5, RP13-362E11.3, BARX2, FAM90A27P, RHOV, TP53AIP1, LGALS7B, CLEC2A, VSNL1, SFN, CARD17P, ADH7, PRYP3, PKP1, PLA2G5, S100A9, KRT4, GBP6, RP11-368J22.2, RNASEH2CP1, CLCA3P, CALML3,
SCGB1A1, CT45A10, TRIM29, FABP12, ZNF750, CRABP2, NRARP, KRT15, PLA2G2A, RP11-457D20.1, FABP5P7, RP11-72M10.2, FOXL2, RP11-131M6.3, SERPINB3, LGI3, DSG3, RP11-56P9.4, SLC9A3P2, S100A8, LYPD3, RPS2P25, AC007742.3, ELOCP26, CRYBG2,
RP11-69L16.6, RP11-25P11.2, DBX2, ZSCAN5DP, TRIM51HP, H3C11, HS3ST6, TMEM229B, FABP5, KRT6B, NOTCH1, SACK1C, ALOX15B, RP11-48O20.5, OR7M1P, KRT13, RP11-290D2.5, GM2AP1, SAGE1, RP11-754I20.1, RP11-432M8.16, CYCSP6, H3C4, RP1-20N18.10, REEP4,
FOXN1, GUCY2D, AC012078.2, CASP1, CELSR2, KCNK7, PRAMEF22, RP11-343B22.2, HSPB1, TAS2R60, DSP, PGBDF, ANXA1, LAD1, CIMAP2, PGLYRP3, PRSS12, CAPNS1P1, TMEM79, RHOD, RARG, GRAMD4P4, MREG, GJB5, ZNF385A,
ARHGEF19, CUL9, DNASE1L3, TINCR, INPP1, SH3PXD2A, RP11-191A15.1, OTOP2, RP11-60C6.5, RP11-1H8.1, KRT16, ANXA8L1, CDC42EP1, SOX15, DUX4L29, SULT2B1, IRX5, ANKRD30BL, FAM90A28P, POU2AF3, TFAP2E, DSC3, SERPINB12, NECTIN1, TTC22,
TBCD, ARHGEF37, NCK2, P2RY2, VN1R21P, RP11-255B23.1, B3GALNT2P1, WI2-88277B6.1, RIPK3, S100A12, JUP, GM2A, INPP5D, USH1G, CT45A5, POU2AF2, SERPINB1, BICD2, ABTB3, SERPINB4, S100A16, GABRQ, EPHA1, ZNF185, RPL35AP18,
KHDC1P1, H1-5, RP11-347H15.1, PKP3, MMP28, CSTA, RP11-425D10.1, SOX9, PCDHB8, AC087651.1, RP11-312A15.1, MAB21L4, IPPK, SACK1G, DUOX1, CAMSAP1, CYMP, SRY, CYSRT1, FXYD6P1, VPS18, ASPG, RP11-706C16.13, ANXA8, NMU,
PITPNM3, CLDN7, LRATD1, IGLL4P, CERS3, SPESP1, GPC1, RP11-170L9.1, TRIM64EP, TMPRSS11A, KLK11, PGD, FUT3, NOTCH3, RP11-707M1.1, RP11-666A20.3, RP11-373A6.1, FZD10, DEFB107B, SYTL1, CYP4F10P, SLC6A10P, MTND5P40, RAB7B, ABC7-481722F1.1
